Structure: organism (part 9 of 16)
Species: Drosophila melanogaster
Database: Alliance of Genome Resources curated wild-type expression
Description: An individual member of the species Drosophila melanogaster.
Identifier: FBbt:00000001
Parent terms: is a multicellular structure
Child terms with annotated genes: tagma (6524); embryo (4362); larva (4989); prepupa (2); pupa (51); adult (6896); organ system (7126); male organism (1748); female organism (1141); midline (4)
Further genes annotated only to more specific terms: 4496

Genes expressed here, continued:
- CG6712 (uncharacterized protein): (embryonic stage 5, RNA in situ); (embryonic stage 4, RNA in situ); 15 more
- AnxB11 (Annexin B11): (embryonic stage 3, RNA in situ); (embryonic cycle 4, RNA in situ); 7 more
- term: (embryonic stage 4, RNA in situ); (embryonic stage 5, RNA in situ); 1 more
- Lrt: (embryonic stage 6, RNA in situ); (embryonic stage 5, RNA in situ); 1 more
- Rpt6R: (embryonic stage 2, RNA in situ); (embryonic stage 6, RNA in situ); 10 more
- Strn-Mlck: (pharate adult stage P9, northern) PMID:9077439; (pharate adult stage P12(ii), northern) PMID:9077439; 11 more
- inaC: (pharate adult stage, northern) PMID:2720775
- CG2641 (uncharacterized protein): (embryonic cycle 5, RNA in situ); (embryonic stage 11, RNA in situ); 20 more
- CG10237: (embryonic stage 2, RNA in situ); (embryonic stage 6, RNA in situ); 10 more
- Elba1: (embryonic stage 4, northern) PMID:9332389; (embryonic cycle 8, RNA in situ); 8 more
- hop: (embryonic cycle 7, northern) PMID:8314084; (embryonic stage 1, northern) PMID:8314084; 14 more
- yemG2.8: (embryonic cycle 4, dot blot) PMID:2439394; (embryonic cycle 4, dot blot) PMID:1699639; 30 more
- CG10874: (embryonic cycle 5, RNA in situ); (embryonic stage 9, RNA in situ); 20 more
- sov: (embryonic stage 11, RNA in situ); (embryonic stage 4, RNA in situ); 20 more
- mam: (embryonic stage 10, RNA in situ) PMID:1701150; (third instar larval stage, northern) PMID:1701150; 4 more
- slmb: (embryonic stage 5, RNA in situ); (embryonic stage 11, RNA in situ); 22 more
- Pino: (embryonic cycle 3, RNA in situ); (embryonic stage 4, RNA in situ); 12 more
- D19A: (embryonic stage 6, RNA in situ); (embryonic stage 11, RNA in situ); 18 more
- CstF64 (Cleavage stimulation factor 64 kD subunit): (embryonic stage 11, RNA in situ); (embryonic stage 3, RNA in situ); 16 more
- CG2116: (embryonic cycle 4, RNA in situ); (embryonic cycle 6, RNA in situ); 7 more
- dve (defective proventriculus): (embryonic cycle 8, RNA in situ); (embryonic stage 1, RNA in situ); 11 more
- ntc: (embryonic cycle 6, RNA in situ); (embryonic stage 2, RNA in situ); 7 more
- Cyp312a1: (embryonic stage 1, RNA in situ) PMID:19289821; (embryonic stage 2, RNA in situ) PMID:19289821
- Cul3: (embryonic stage 5, RNA in situ); (embryonic stage 7, RNA in situ); 20 more
- Uxs: (embryonic stage 4, RNA in situ); (embryonic stage 2, RNA in situ); 10 more
- ssx: (adult stage, western) PMID:30590805; (embryonic stage, RT-PCR) PMID:30590805; 2 more
- TRAM: (embryonic stage 1, RNA in situ); (embryonic cycle 3, RNA in situ); 9 more
- Vinc: (embryonic cycle 6, RNA in situ); (embryonic stage 3, RNA in situ); 10 more
- Lrch: (gastrula stage, RNA in situ) PMID:20805893; (embryonic cycle 6, RNA in situ); 33 more
- byn: (embryonic stage 5, RNA in situ) PMID:9609826; (embryonic cycle 14, RNA in situ) PMID:7958884
- Chd64: (embryonic cycle 8, RNA in situ); (embryonic stage 3, RNA in situ); 7 more
- Eph: (pharate adult stage P12(ii), northern) PMID:10356296; (embryonic cycle 8, RNA in situ) PMID:10356296; 24 more
- betaTub56D: (prepupal stage P4(i), western) PMID:1903298; (pupal stage P5(ii), western) PMID:1903298; 50 more
- Pgant8: (embryonic cycle 8, RNA in situ) PMID:16251381; (embryonic stage 5, RNA in situ) PMID:16251381; 10 more
- Cam: (embryonic stage 2, RNA in situ); (embryonic stage 4, RNA in situ) PMID:1280154; 48 more
- D: (embryonic stage 8, northern) PMID:8951082; (embryonic stage 5, RNA in situ); 29 more
- car: (embryonic cycle 3, RNA in situ); (embryonic stage 12, RNA in situ); 20 more
- TppII: (embryonic stage 6, RNA in situ); (embryonic stage 3, RNA in situ); 20 more
- Art2: (larval stage, northern) PMID:14705965; (embryonic stage 14, northern) PMID:14705965; 10 more
- CycT: (embryonic stage 6, RNA in situ); (embryonic stage 3, RNA in situ); 10 more
- disp: (embryonic stage, RNA in situ) PMID:10619433
- CG12702: (embryonic cycle 8, RNA in situ); (embryonic stage 4, RNA in situ); 14 more
- Eb1: (embryonic stage 10, RNA in situ); (embryonic cycle 3, RNA in situ); 20 more
- CG10602: (embryonic cycle 3, RNA in situ); (embryonic cycle 7, RNA in situ); 14 more
- Ciao1: (embryonic stage 10, RNA in situ); (embryonic stage 7, RNA in situ); 14 more
- Gmer: (embryonic stage 3, RNA in situ); (embryonic stage 1, RNA in situ); 7 more
- CG31125: (embryonic stage 2, RNA in situ); (embryonic stage 16, RNA in situ); 20 more
- Srrm1: (embryonic stage 2, immunohistochemistry) PMID:24907259; (embryonic stage 2, RNA in situ) PMID:24907259; 7 more
- CG11755: (embryonic cycle 8, RNA in situ); (embryonic stage 7, RNA in situ); 12 more
- CG10053: (embryonic cycle 3, RNA in situ); (embryonic stage 5, RNA in situ); 10 more
- Bka: (embryonic stage 3, RNA in situ); (embryonic stage 8, RNA in situ); 14 more
- Pex16: (embryonic stage 5, RNA in situ); (embryonic stage 6, RNA in situ) PMID:32191843; 20 more
- CG10462: (embryonic cycle 3, RNA in situ); (embryonic stage 2, RNA in situ); 7 more
- trsn: (embryonic stage 7, RNA in situ); (embryonic stage 2, RNA in situ); 27 more
- Ip259: (embryonic stage 9, RNA in situ); (embryonic cycle 3, RNA in situ); 20 more
- arx (asterix): (embryonic cycle 5, RNA in situ); (embryonic cycle 4, RNA in situ); 12 more
- Prp38: (embryonic cycle 4, RNA in situ); (embryonic stage 2, RNA in situ); 7 more
- ttm50 (tiny tim 50): (embryonic cycle 6, RNA in situ); (embryonic stage 10, RNA in situ); 16 more
- Prosbeta7: (embryonic stage 7, RNA in situ); (embryonic cycle 7, RNA in situ); 12 more
- CG1418: (embryonic stage 3, RNA in situ); (embryonic stage 4, RNA in situ); 10 more
- Amph: (larval stage, western) PMID:11733051; (pharate adult stage P11(ii), western) PMID:11733051; 52 more
- IKKbeta (I-kappaB kinase beta): (embryonic stage 2, RNA in situ); (embryonic stage 13, RNA in situ); 20 more
- Vps51: (embryonic stage 13, RNA in situ); (embryonic cycle 8, RNA in situ); 20 more
- Dll: (embryonic stage 1, RNA in situ); (embryonic cycle 3, RNA in situ); 11 more
- me31B: (embryonic stage 4, RNA in situ); (embryonic stage 3, RNA in situ); 21 more
- ro: (embryonic stage 4, RNA in situ); (embryonic cycle 6, RNA in situ); 10 more
- CG7882: (embryonic stage 3, RNA in situ); (embryonic stage 1, RNA in situ); 10 more
- mv: (embryonic cycle 6, RNA in situ); (embryonic stage 1, RNA in situ); 13 more
- CG14710: (embryonic stage 2, RNA in situ); (embryonic stage 3, RNA in situ); 7 more
- qm: (embryonic cycle 3, RNA in situ); (embryonic stage 1, RNA in situ); 7 more
- CG14937: (embryonic stage 5, RNA in situ); (embryonic stage 8, RNA in situ); 3 more
- sra: (embryonic stage 1, RNA in situ); (embryonic cycle 8, RNA in situ); 7 more
- CG3071: (embryonic cycle 6, RNA in situ); (embryonic stage 1, RNA in situ); 7 more
- CG8195: (embryonic stage 1, RNA in situ); (embryonic cycle 8, RNA in situ); 7 more
- CG11902: (embryonic cycle 3, RNA in situ); (embryonic stage 15, RNA in situ); 20 more
- Mvd: (embryonic stage 1, RNA in situ); (embryonic cycle 4, RNA in situ); 7 more
- CG6287 (uncharacterized protein): (embryonic cycle 8, RNA in situ); (embryonic cycle 5, RNA in situ); 10 more
- RASSF8: (embryonic stage 2, RNA in situ); (embryonic cycle 7, RNA in situ); 16 more
- Mdh2: (embryonic cycle 7, RNA in situ); (embryonic cycle 4, RNA in situ); 25 more
- vtd: (embryonic stage 3, RNA in situ); (embryonic cycle 3, RNA in situ); 16 more
- AP-2alpha: (embryonic cycle 3, immunohistochemistry) PMID:9285813; (embryonic cycle 4, immunohistochemistry) PMID:9285813; 32 more
- RpL18: (embryonic stage 10, RNA in situ); (embryonic stage 14, RNA in situ); 20 more
- Las: (embryonic stage 16, RNA in situ); (embryonic stage 4, RNA in situ); 16 more
- Pu (Punch): (embryonic stage 14, in situ reporter) PMID:19387565; (embryonic stage 13, in situ reporter) PMID:19387565; 2 more
- Nup154: (embryonic cycle 8, RNA in situ) PMID:10511559; (embryonic stage 2, RNA in situ) PMID:10511559; 9 more
- Arts: (embryonic cycle 6, RNA in situ); (embryonic stage 5, RNA in situ); 20 more
- ttv: (embryonic stage, western) PMID:10549295
- CG5382: (embryonic cycle 4, RNA in situ); (embryonic stage 15, RNA in situ); 20 more
- Pvr: (pharate adult stage P9, northern) PMID:11677054; (pupal stage, northern) PMID:11677054; 41 more
- Actn: (embryonic cycle 6, RNA in situ); (embryonic stage 1, RNA in situ); 19 more
- Got1: (embryonic stage 1, RNA in situ); (embryonic stage 6, RNA in situ); 14 more
- Srp9: (embryonic cycle 3, RNA in situ); (embryonic stage 12, RNA in situ); 20 more
- Ubi-p5E: (prepupal stage P4(ii), RT-PCR) PMID:22135190; (pharate adult stage P12(i), RT-PCR) PMID:22135190; 72 more
- Lsd-2: (pupal stage P5(ii), northern) PMID:12676093; (embryonic cycle 8, RNA in situ); 54 more
- Vps20: (embryonic stage 12, RNA in situ); (embryonic stage 11, RNA in situ); 20 more
- Gbs-70E: (embryonic cycle 7, RNA in situ); (embryonic stage 4, RNA in situ); 10 more
- CG17385 (uncharacterized protein): (embryonic cycle 4, RNA in situ); (embryonic stage 8, RNA in situ); 20 more
- eIF3l: (embryonic cycle 5, RNA in situ); (embryonic cycle 8, RNA in situ); 20 more
- CG10428: (embryonic cycle 8, RNA in situ); (embryonic cycle 5, RNA in situ); 10 more
- Ppcdc: (embryonic cycle 3, RNA in situ); (embryonic stage 4, RNA in situ); 10 more
- CG31800: (embryonic cycle 8, RNA in situ); (embryonic stage 1, RNA in situ); 20 more
- CG32278: (embryonic stage 11, RNA in situ); (embryonic cycle 3, RNA in situ); 18 more
- mof (males absent on the first): (embryonic cycle 6, RNA in situ); (embryonic cycle 8, RNA in situ); 7 more
- mir-219: (embryonic stage 14, RNA in situ) PMID:30528775; (embryonic stage 15, RNA in situ) PMID:30528775; 16 more
- Hacl: (embryonic stage 9, RNA in situ); (embryonic stage 8, RNA in situ); 13 more
- Pstk: (embryonic cycle 4, RNA in situ); (embryonic stage 2, RNA in situ); 7 more
- CG12301: (embryonic stage 8, RNA in situ); (embryonic cycle 3, RNA in situ); 14 more
- Rpt4 (Regulatory particle triple-A ATPase 4): (embryonic stage 16, RNA in situ); (embryonic stage 2, RNA in situ); 20 more
- Reg-13: (embryonic stage 17, northern) PMID:8749395
- Nlp: (embryonic cycle 6, RNA in situ); (embryonic stage 7, RNA in situ); 20 more
- CtsB: (embryonic stage 11, RNA in situ); (embryonic stage 10, RNA in situ); 20 more
- E(spl)mgamma-HLH: (wandering third instar larval stage, RT-PCR) PMID:19348652; (prepupal stage, RT-PCR) PMID:19348652
- mRpS18A: (embryonic stage 4, RNA in situ); (embryonic cycle 4, RNA in situ); 12 more
- amx: (embryonic cycle 8, RNA in situ); (embryonic stage 6, RNA in situ); 10 more
- Phax: (embryonic cycle 3, RNA in situ); (embryonic cycle 7, RNA in situ); 14 more
- CG2698: (embryonic stage 3, RNA in situ); (embryonic stage 5, RNA in situ); 20 more
- FucTB: (embryonic cycle 3, RNA in situ); (embryonic cycle 6, RNA in situ); 12 more
- Jon65Aiii: (embryonic stage 1, RNA in situ); (embryonic cycle 3, RNA in situ); 7 more
- cpb: (embryonic stage 14, RNA in situ); (embryonic cycle 7, RNA in situ); 20 more
- RapGAP1: (embryonic cycle 5, RNA in situ); (embryonic stage 3, RNA in situ); 7 more
- Vps39: (embryonic cycle 7, RNA in situ); (embryonic stage 6, RNA in situ); 10 more
- asf1: (embryonic stage 2, RNA in situ); (embryonic stage 7, RNA in situ); 9 more
- Bacc: (embryonic cycle 5, RNA in situ); (embryonic cycle 4, RNA in situ); 20 more
- Hex-A: (embryonic cycle 7, RNA in situ); (embryonic stage 5, RNA in situ); 10 more
- Tmem63: (embryonic cycle 4, RNA in situ); (embryonic cycle 8, RNA in situ); 7 more
- Muc55B: (first instar larval stage, RT-PCR) PMID:18725942; (embryonic stage, RT-PCR) PMID:18725942
- Arl5: (embryonic stage 10, RNA in situ); (embryonic stage 3, RNA in situ); 20 more
- Rbp9 (RNA-binding protein 9): (late extended germ band stage, RNA in situ) PMID:21896737; (embryonic stage 9, RNA in situ) PMID:21896737; 9 more
- FoxK: (embryonic cycle 3, RNA in situ) PMID:14745961; (embryonic stage 1, RNA in situ) PMID:14745961; 43 more
- Gnptab: (embryonic stage 14, RNA in situ); (embryonic cycle 4, RNA in situ); 20 more
- Trs31: (embryonic cycle 6, RNA in situ); (embryonic cycle 7, RNA in situ); 7 more
- Mtl: (embryonic stage 7, RNA in situ); (embryonic stage 1, RNA in situ); 14 more
- bnb: (embryonic stage 4, RNA in situ); (embryonic stage 6, RNA in situ); 1 more
- CG10747: (embryonic cycle 7, RNA in situ); (embryonic cycle 3, RNA in situ); 10 more
- Drsl5: (prepupal stage P1, RT-PCR) PMID:18657321; (pharate adult stage P10, RT-PCR) PMID:18657321; 29 more
- CG9240: (embryonic cycle 5, RNA in situ); (embryonic cycle 4, RNA in situ); 20 more
- Pdp (Pyruvate dehydrogenase phosphatase): (embryonic cycle 3, RNA in situ); (embryonic stage 2, RNA in situ); 7 more
- gce: (embryonic stage 17(iii), northern) PMID:20498297; (embryonic stage 16, northern) PMID:20498297; 61 more
- eca (eclair): (embryonic stage 5, RNA in situ); (embryonic stage 4, RNA in situ); 14 more
- l(2)gl: (embryonic stage 8, RNA in situ); (embryonic stage 9, RNA in situ); 17 more
- stck: (embryonic cycle 8, RNA in situ); (embryonic cycle 5, RNA in situ); 7 more
- Ccz1: (embryonic stage 14, RNA in situ); (embryonic stage 4, RNA in situ); 11 more
- rho: (embryonic stage 5, RNA in situ) PMID:11606540; (embryonic stage 5, RNA in situ) PMID:2110920; 7 more
- CG4658: (embryonic stage 8, RNA in situ); (embryonic stage 3, RNA in situ); 20 more
- key: (embryonic stage 6, RNA in situ); (embryonic stage 11, RNA in situ); 20 more
- CG15258: (embryonic stage 9, RNA in situ); (embryonic cycle 3, RNA in situ); 14 more
- MED15: (embryonic cycle 4, RNA in situ); (embryonic cycle 5, RNA in situ); 20 more
- BicD: (embryonic stage 7, northern) PMID:2576013; (embryonic stage 9, northern) PMID:2576013; 50 more
- betaTub85D: (embryonic stage 10, RNA in situ); (embryonic stage 7, RNA in situ); 2 more
- chif: (embryonic stage 2, northern) PMID:10477296; (embryonic cycle 4, RNA in situ); 22 more
- Ilk: (embryonic cycle 7, RNA in situ); (embryonic stage 5, RNA in situ) PMID:11238456; 8 more
- tkv: (embryonic stage 14, RNA in situ); (embryonic stage 7, RNA in situ); 45 more
- CG7889: (embryonic cycle 7, RNA in situ); (embryonic cycle 4, RNA in situ); 7 more
- RabX6: (embryonic cycle 4, RNA in situ); (embryonic cycle 6, RNA in situ); 7 more
- Hem: (embryonic stage, western) PMID:12900458; (embryonic stage 10, RNA in situ) PMID:10766742; 56 more
- CSN3: (embryonic stage 12, RNA in situ); (embryonic stage 11, RNA in situ); 20 more
- E(spl)m7-HLH: (embryonic stage 10, RNA in situ); (embryonic stage 5, RNA in situ) PMID:16453817; 5 more
- nudC: (embryonic cycle 8, RNA in situ); (embryonic stage 2, RNA in situ); 20 more
- Rabex-5: (embryonic cycle 7, RNA in situ); (embryonic stage 8, RNA in situ); 20 more
- lncRNA:Hsromega: (gastrula stage, RNA in situ) PMID:1704862; (embryonic stage 14, RNA in situ) PMID:1704862; 16 more
- VhaAC39-1 (Vacuolar H[+] ATPase AC39 subunit 1): (embryonic stage 1, RNA in situ); (embryonic stage 11, RNA in situ); 16 more
- l(2)dtl: (embryonic cycle 4, RNA in situ); (embryonic cycle 5, RNA in situ); 8 more
- CG13601: (embryonic stage 2, RNA in situ); (embryonic cycle 6, RNA in situ); 7 more
- CG43347: (embryonic stage 5, RNA in situ); (embryonic stage 4, RNA in situ); 10 more
- Glo1: (embryonic stage 6, RNA in situ); (embryonic stage 5, RNA in situ); 12 more
- CG12911: (embryonic cycle 4, RNA in situ); (embryonic cycle 3, RNA in situ); 10 more
- CG3927: (embryonic cycle 8, RNA in situ); (embryonic stage 2, RNA in situ); 10 more
- Pten: (embryonic cycle 4, RNA in situ); (embryonic stage 6, RNA in situ); 10 more
- br: (prepupal stage P4(ii), northern) PMID:20803583; (prepupal stage P2, northern) PMID:20803583; 10 more
- RhoGEF64C: (embryonic stage, immunohistochemistry) PMID:11756465
- wnd: (embryonic stage 2, RNA in situ); (embryonic cycle 3, RNA in situ); 10 more
- Frq2: (adult stage, northern) PMID:17970740; (embryonic stage, northern) PMID:17970740; 1 more
- lncRNA:CR46472: (embryonic stage 4, RNA in situ) PMID:30393032
- Naa30A: (embryonic stage 7, RNA in situ); (embryonic stage 1, RNA in situ); 20 more
- Vha55: (embryonic cycle 7, RNA in situ); (embryonic stage 3, RNA in situ); 14 more
- CG2865: (embryonic cycle 6, RNA in situ); (embryonic stage 2, RNA in situ); 7 more
- CG12081: (embryonic cycle 4, RNA in situ); (embryonic stage 4, RNA in situ); 10 more
- GstE11: (embryonic stage 15, RNA in situ); (embryonic stage 7, RNA in situ); 16 more
- fzr2: (adult stage, RT-PCR) PMID:15592865
- pgc: (embryonic stage 6, RNA in situ); (embryonic cycle 5, RNA in situ); 10 more
- CG14712: (embryonic cycle 3, RNA in situ); (embryonic cycle 5, RNA in situ); 20 more
- Src64B: (embryonic cycle 6, RNA in situ); (embryonic stage 6, RNA in situ); 14 more
- NO66 (Nucleolar protein 66): (embryonic stage 4, RNA in situ); (embryonic cycle 7, RNA in situ); 10 more
- dsh: (embryonic stage 2, northern) PMID:8288125; (embryonic stage 1, northern) PMID:8288125; 2 more
- ago: (embryonic stage 5, immunohistochemistry) PMID:17976568; (embryonic stage 7, immunohistochemistry) PMID:17976568; 14 more
- alpha-Est10 (alpha-Esterase-10): (pharate adult stage P12, northern) PMID:12974951; (pharate adult stage P9, northern) PMID:12974951; 16 more
- ncm: (embryonic stage 12, RNA in situ); (embryonic cycle 4, RNA in situ); 20 more
- Hn: (embryonic cycle 8, immunohistochemistry) PMID:17376153; (embryonic stage 2, northern) PMID:1371286; 72 more
- CG5498: (embryonic stage 2, RNA in situ); (embryonic stage 6, RNA in situ); 10 more
- ear: (embryonic cycle 5, RNA in situ); (embryonic stage 3, RNA in situ); 20 more
- Trax (Translin associated factor X): (embryonic stage 9, RNA in situ); (embryonic stage 7, RNA in situ); 16 more
- ScsbetaG: (embryonic cycle 7, RNA in situ); (embryonic cycle 3, RNA in situ); 10 more
- CG4098: (embryonic stage 2, RNA in situ); (embryonic cycle 4, RNA in situ); 7 more
- Mfap1: (embryonic stage 8, RNA in situ); (embryonic stage 11, RNA in situ); 20 more
- CG9330: (embryonic stage 12, RNA in situ); (embryonic stage 16, RNA in situ); 20 more
- lncRNA:CR32218: (embryonic stage 5, RNA in situ); (embryonic stage 6, RNA in situ); 1 more
- CG6398: (embryonic cycle 3, RNA in situ); (embryonic cycle 6, RNA in situ); 7 more
- mir-309 (mir-309 stem loop): (embryonic stage 4, RNA in situ) PMID:16330759; (embryonic stage 5, RNA in situ) PMID:16330759; 4 more
- Sps2: (embryonic stage, northern) PMID:11258485; (embryonic cycle 8, northern) PMID:11258485; 25 more
- Wnt2: (embryonic stage 13, RNA in situ) PMID:1425336; (embryonic stage 5, RNA in situ) PMID:1425336; 4 more
- fd19B: (embryonic stage 3, RNA in situ) PMID:14745961; (embryonic cycle 7, RNA in situ) PMID:14745961; 12 more
- CG3124: (embryonic cycle 3, RNA in situ); (embryonic stage 2, RNA in situ); 7 more
- Cpr64Aa: (embryonic cycle 5, RNA in situ); (embryonic stage 3, RNA in situ); 7 more
- Sp1: (embryonic stage 2, RNA in situ) PMID:20353601
- RabGGTa: (embryonic cycle 7, RNA in situ); (embryonic stage 7, RNA in situ); 14 more
- Spt5: (embryonic cycle 5, RNA in situ); (embryonic stage 7, RNA in situ); 20 more
- aralar1: (embryonic stage 1, RNA in situ); (embryonic cycle 5, RNA in situ); 7 more
- Pex19: (embryonic stage 11, RNA in situ); (embryonic cycle 3, RNA in situ); 20 more
- CG4558: (embryonic cycle 8, RNA in situ); (embryonic cycle 7, RNA in situ); 7 more
- CG10903: (embryonic stage 2, RNA in situ); (embryonic stage 7, RNA in situ); 12 more
- Su(fu): (embryonic cycle 5, RNA in situ); (embryonic cycle 3, RNA in situ); 15 more
- Caf1-180: (embryonic stage 2, western) PMID:19066929; (embryonic stage 6, western) PMID:19066929; 22 more
- tant: (embryonic stage 17(iv), northern) PMID:11397012; (gastrula stage, northern) PMID:11397012; 96 more
- CstF50: (embryonic stage 9, RNA in situ); (embryonic stage 10, RNA in situ); 16 more
- c(2)M: (embryonic stage 1, RNA in situ); (embryonic cycle 6, RNA in situ); 7 more
- Aps: (embryonic cycle 5, RNA in situ); (embryonic stage 10, RNA in situ); 20 more
- CG11791 (uncharacterized protein): (embryonic stage 13, RNA in situ); (embryonic stage 3, RNA in situ); 20 more
- CG10939: (embryonic stage 6, RNA in situ); (embryonic cycle 6, RNA in situ); 10 more
- sud1: (embryonic cycle 3, RNA in situ); (embryonic stage, RT-PCR) PMID:24550463; 10 more
- Muted: (embryonic stage 5, RNA in situ); (embryonic cycle 7, RNA in situ); 20 more
- CG31207: (embryonic cycle 5, RNA in situ); (embryonic cycle 3, RNA in situ); 7 more
- Rbp1-like: (embryonic cycle 5, RNA in situ); (embryonic stage 3, RNA in situ); 7 more
- CG12224: (embryonic cycle 7, RNA in situ); (embryonic cycle 4, RNA in situ); 7 more
- CG7139: (embryonic stage 13, RNA in situ); (embryonic stage 11, RNA in situ); 20 more
- CG1622: (embryonic stage 14, RNA in situ); (embryonic stage 1, RNA in situ); 20 more
- Arpc2: (embryonic stage 6, RNA in situ); (embryonic cycle 4, RNA in situ); 20 more
- temp: (embryonic stage 9, RNA in situ); (embryonic stage 13, RNA in situ); 20 more
- CG4267: (embryonic cycle 7, RNA in situ); (embryonic stage 2, RNA in situ); 7 more
- Piezo: (embryonic stage 6, RNA in situ); (embryonic stage 4, RNA in situ); 10 more
- Srg2: (embryonic cycle 4, RNA in situ); (embryonic cycle 5, RNA in situ); 7 more
- brwl: (embryonic cycle 4, RNA in situ); (embryonic cycle 7, RNA in situ); 10 more
- Ddrgk1: (embryonic stage 1, RNA in situ); (embryonic cycle 4, RNA in situ); 7 more
- fne: (embryonic stage 16, RNA in situ) PMID:21896737; (embryonic stage 14, RNA in situ) PMID:21896737; 9 more
- CG14931: (embryonic cycle 5, RNA in situ); (embryonic stage 5, RNA in situ); 10 more
- achi: (pharate adult stage P12(ii), RT-PCR) PMID:12756169; (third instar - uncleared gut stage, RT-PCR) PMID:12756169; 66 more
- Alg10 (ALG10 alpha-1,2-glucosyltransferase): (embryonic stage 1, RNA in situ); (embryonic cycle 8, RNA in situ); 7 more
- Phs: (embryonic cycle 5, RNA in situ); (embryonic stage 1, RNA in situ); 16 more
- Cen: (embryonic stage 9, western) PMID:19427213; (embryonic cycle 7, western) PMID:19427213; 25 more
- Pex3: (embryonic cycle 5, RNA in situ); (embryonic stage 2, RNA in situ); 20 more
- CG43394: (embryonic stage 4, RNA in situ); (embryonic stage 6, RNA in situ); 1 more
- dome: (extended germ band stage, RNA in situ) PMID:11696329; (embryonic stage 8, RNA in situ) PMID:11696329; 27 more
- CG11076: (embryonic cycle 4, RNA in situ); (embryonic cycle 3, RNA in situ); 20 more
- CG14860: (embryonic cycle 4, RNA in situ); (embryonic stage 2, RNA in situ); 14 more
- CG34277: (embryonic cycle 5, RNA in situ); (embryonic stage 5, RNA in situ); 10 more
- Dys: (embryonic stage 3, RNA in situ); (embryonic cycle 8, RNA in situ); 11 more
- prage: (embryonic cycle 3, RNA in situ); (embryonic cycle 5, RNA in situ); 10 more
- CG6693: (embryonic stage 4, RNA in situ); (embryonic cycle 8, RNA in situ); 14 more
- Lint-O: (embryonic cycle 3, RNA in situ); (embryonic stage 12, RNA in situ); 12 more
- CG4565: (embryonic stage 3, RNA in situ); (embryonic stage 1, RNA in situ); 10 more
- Rop: (embryonic stage 7, RNA in situ); (embryonic stage 10, RNA in situ); 20 more
- sds22: (embryonic cycle 7, RNA in situ); (embryonic stage 2, RNA in situ); 14 more
- Grx5: (embryonic stage 2, RNA in situ); (embryonic stage 6, RNA in situ); 10 more
- Doa: (embryonic stage 14, RNA in situ); (embryonic cycle 7, RNA in situ); 41 more
- cocoon: (embryonic cycle 5, RNA in situ); (embryonic cycle 3, RNA in situ); 7 more
- CG12375: (embryonic cycle 3, RNA in situ); (embryonic stage 5, RNA in situ); 10 more
- CG18764: (embryonic stage 3, RNA in situ); (embryonic cycle 6, RNA in situ); 7 more
- CG31288: (embryonic stage 3, RNA in situ); (embryonic cycle 4, RNA in situ); 10 more
- CG11700 (uncharacterized protein): (adult stage, RT-PCR) PMID:22135190
- Cep164: (embryonic stage 13, RNA in situ); (embryonic stage 12, RNA in situ); 20 more
- PPP1R15: (embryonic stage 5, RNA in situ); (embryonic stage 4, RNA in situ); 5 more
- stmA: (embryonic stage 8, RNA in situ); (embryonic cycle 7, RNA in situ); 17 more
- SecS: (embryonic stage 3, RNA in situ); (embryonic cycle 8, RNA in situ); 20 more
- thoc7: (embryonic stage 1, RNA in situ); (embryonic stage 4, RNA in situ); 16 more
- CG9945: (embryonic cycle 5, RNA in situ); (embryonic stage 12, RNA in situ); 17 more
- CG12024: (embryonic stage 1, RNA in situ); (embryonic cycle 4, RNA in situ); 7 more
- CG16904: (adult stage, RT-PCR) PMID:30554999
- CG5445: (embryonic cycle 3, RNA in situ); (embryonic stage 12, RNA in situ); 16 more
- SNRPG: (embryonic cycle 3, RNA in situ); (embryonic stage 8, RNA in situ); 14 more
- DIP2: (embryonic stage, northern) PMID:12137943
- CR15345: (embryonic stage 1, RNA in situ); (embryonic cycle 4, RNA in situ); 7 more
- CG4880: (embryonic stage 11, RNA in situ); (embryonic cycle 8, RNA in situ); 20 more
- CG14431: (embryonic cycle 8, RNA in situ); (embryonic stage 1, RNA in situ); 7 more
- Debcl: (pharate adult stage P15(i), RT-PCR) PMID:10801447; (third instar - uncleared gut stage, RT-PCR) PMID:10801447; 76 more
- PhKgamma: (embryonic stage 15, RNA in situ); (embryonic stage 13, RNA in situ); 20 more
- Br140: (embryonic stage 1, RNA in situ); (embryonic cycle 7, RNA in situ); 7 more
- CG5645: (embryonic cycle 3, RNA in situ); (embryonic cycle 5, RNA in situ); 7 more
- TfIIA-S: (embryonic stage 4, RNA in situ); (embryonic stage 7, RNA in situ); 20 more
- vig: (embryonic stage 5, RNA in situ); (embryonic cycle 7, RNA in situ); 10 more
- IntS10: (embryonic cycle 8, RNA in situ); (embryonic cycle 4, RNA in situ); 7 more
- Elp4 (Elongator complex protein 4): (embryonic stage 3, RNA in situ); (embryonic stage 13, RNA in situ); 20 more
- wcd: (embryonic stage 8, RNA in situ); (embryonic cycle 7, RNA in situ); 12 more
- Myb: (embryonic stage 4, RNA in situ); (third instar larval stage L1, western) PMID:15256498; 64 more
- Fer2LCH: (embryonic stage 3, RNA in situ); (embryonic stage 15, RNA in situ); 20 more
- Atac3: (embryonic stage 11, RNA in situ); (embryonic cycle 3, RNA in situ); 20 more
- CG9853: (embryonic cycle 8, RNA in situ); (embryonic stage 1, RNA in situ); 10 more
- RYBP: (embryonic cycle 7, RNA in situ) PMID:16125914; (embryonic stage 1, RNA in situ) PMID:16125914; 31 more
- Ent2: (embryonic cycle 3, RNA in situ); (embryonic stage 5, RNA in situ); 10 more
- CG2100: (embryonic cycle 3, RNA in situ); (embryonic cycle 5, RNA in situ); 10 more
- Elp1: (embryonic cycle 3, RNA in situ); (embryonic cycle 8, RNA in situ); 10 more
- Prp4k: (embryonic cycle 6, RNA in situ); (embryonic stage 6, RNA in situ); 10 more
- Desat1: (embryonic stage 5, RNA in situ); (embryonic stage 9, RNA in situ); 17 more
- CG42376: (embryonic stage 5, RNA in situ); (embryonic cycle 7, RNA in situ); 12 more
- CG31705 (uncharacterized protein): (embryonic cycle 3, RNA in situ); (embryonic stage 2, RNA in situ); 10 more
- fd96Ca: (embryonic stage 6, RNA in situ); (embryonic stage 3, RNA in situ); 10 more
- CG15483 (uncharacterized protein): (embryonic stage 3, RNA in situ); (embryonic cycle 8, RNA in situ); 7 more
- GstO2: (embryonic cycle 7, RNA in situ); (embryonic stage 6, RNA in situ); 14 more
- faf: (embryonic cycle 6, RNA in situ); (embryonic stage 2, RNA in situ); 10 more
- Surf4: (embryonic stage 3, RNA in situ); (embryonic cycle 5, RNA in situ); 7 more
- ArgRS-m: (embryonic stage 6, RNA in situ); (embryonic cycle 3, RNA in situ); 10 more
- Pex11ab: (embryonic stage 7, RNA in situ); (embryonic stage 2, RNA in situ); 20 more
- CG5953: (embryonic cycle 5, RNA in situ); (embryonic stage 4, RNA in situ); 10 more
- Snoo: (embryonic stage 6, RNA in situ); (embryonic stage 7, RNA in situ); 20 more
- lectin-37Db: (adult stage, northern) PMID:16475980; (larval stage, RT-PCR) PMID:16475980; 1 more
- fd102C: (embryonic stage 12, RNA in situ) PMID:14745961; (embryonic stage 5, RNA in situ) PMID:14745961; 12 more
- ATP8A (ATPase 8A): (embryonic stage 10, RNA in situ); (embryonic stage 11, RNA in situ); 20 more
- tay: (embryonic stage 5, RNA in situ) PMID:24348264
- crb: (embryonic stage 6, transcript expression) PMID:28860209
- PyK: (embryonic stage 5, RNA in situ); (embryonic cycle 3, RNA in situ); 10 more
- Fatp1 (Fatty acid transport protein 1): (first instar larval stage, RT-PCR) PMID:22844251; (first instar larval stage, western) PMID:22844251
- sina: (embryonic stage 15, RNA in situ); (embryonic cycle 8, RNA in situ); 20 more
- neb: (embryonic stage 10, northern) PMID:9396743; (embryonic stage 12, northern) PMID:9396743; 2 more
- Hsp26: (embryonic stage 5, RNA in situ); (embryonic stage 11, northern) PMID:2517261; 32 more
- LIMK1: (embryonic stage 2, RNA in situ) PMID:11027607; (embryonic stage 12, RNA in situ); 25 more
- RpL24: (embryonic cycle 5, RNA in situ); (embryonic cycle 7, RNA in situ); 20 more
- MED27: (embryonic stage 11, RNA in situ); (embryonic cycle 5, RNA in situ); 20 more
- c12.1: (embryonic stage 10, RNA in situ); (embryonic cycle 4, RNA in situ); 20 more
- sim: (dorsal closure stage, RT-PCR) PMID:21945234; (early extended germ band stage, RT-PCR) PMID:21945234; 45 more
- Clamp: (embryonic cycle 3, RNA in situ); (embryonic stage 2, RNA in situ); 20 more
- Dcps: (embryonic cycle 7, RNA in situ); (embryonic stage 9, RNA in situ); 14 more
- lncRNA:iab4: (embryonic stage 4, RNA in situ) PMID:1692133; (embryonic stage 4, transcript expression) PMID:1692133
- eIF3g1: (embryonic cycle 7, RNA in situ); (embryonic stage 8, RNA in situ); 20 more
- CG10631: (embryonic cycle 4, RNA in situ); (embryonic stage 16, RNA in situ); 20 more
- mtg: (pharate adult stage P11(ii), northern) PMID:17901219; (embryonic stage 16, northern) PMID:17901219; 36 more
- syd: (embryonic stage 3, RNA in situ); (embryonic stage 2, RNA in situ); 7 more
- CG6276: (embryonic stage 1, RNA in situ); (embryonic cycle 4, RNA in situ); 7 more
- Eaat2: (embryonic stage 15, northern) PMID:9989583; (embryonic stage 16, northern) PMID:9989583
- Sptr: (embryonic cycle 6, RNA in situ); (embryonic stage 1, RNA in situ); 10 more
- RpS14a: (embryonic stage 14, RNA in situ); (embryonic cycle 4, RNA in situ); 20 more
- deltaCOP: (embryonic stage 10, RNA in situ); (embryonic cycle 7, RNA in situ); 17 more
- Noc1: (embryonic stage 3, RNA in situ); (embryonic stage 6, RNA in situ); 10 more
- ND-SGDH: (embryonic cycle 5, RNA in situ); (embryonic stage 8, RNA in situ); 13 more
- CalpC: (pharate adult stage P11(i), RT-PCR) PMID:12646209; (pharate adult stage P13, RT-PCR) PMID:12646209; 41 more
- Sam-S: (embryonic cycle 3, RNA in situ); (embryonic stage 13, RNA in situ); 18 more
- Mms19: (embryonic stage 10, RNA in situ); (embryonic stage 2, RNA in situ); 14 more
- snama: (larval stage, RT-PCR) PMID:25955646; (embryonic stage 4, RNA in situ); 59 more
- CG9393: (embryonic stage 6, RNA in situ); (embryonic stage 2, RNA in situ); 10 more
- akirin: (embryonic stage, immunohistochemistry) PMID:22396663
- Unr: (embryonic stage 6, RNA in situ); (embryonic cycle 3, RNA in situ); 20 more
- CG31627: (embryonic stage 5, RNA in situ); (embryonic stage 2, RNA in situ); 10 more
- eater: (pharate adult stage, northern) PMID:16239149; (wandering third instar larval stage, northern) PMID:16239149
